cadherin binding
Danio rerio, Gene Ontology annotations

Binding to cadherin, a type I membrane protein involved in cell adhesion.

Identifier: GO:0045296
Parent terms: is a cell adhesion molecule binding
Aspect: molecular function
Evidence codes: IBA biological aspect of ancestor; IDA direct assay; IEA electronic annotation; IPI physical interaction

Genes annotated directly (7):
- ctnnal1 (catenin alpha like 1): enables, IEA
- jupb (junction plakoglobin b): enables, IEA; IBA
- jupa (junction plakoglobin a): enables, IEA; IBA
- ctnna2 (catenin alpha 2): enables, IEA
- ctnna1 (catenin alpha 1): enables, IDA PMID:10456847; IEA
- pcdh19 (protocadherin 19): enables, IPI with cdh2 PMID:21115806
- ctnnb1 (catenin beta 1): enables, IDA PMID:10456847; IEA; IBA

Genes annotated directly: enables, IBA (21):
- cdh5 (cadherin 5)
- cdh26.1 (cadherin 26, tandem duplicate 1)
- cdh7a (cadherin 7a)
- cdh28 (cadherin 28)
- cdh24b (cadherin 24, type 2b)
- cdh2 (cadherin 2, type 1, N-cadherin (neuronal))
- ctnnd1 (catenin delta 1)
- ptprb (protein tyrosine phosphatase receptor type b)
- cdh8 (cadherin 8)
- arvcfa (ARVCF delta catenin family member a)
- cdh1 (cadherin 1, type 1, E-cadherin (epithelial))
- pkp1b (plakophilin 1b)
- cdh15 (cadherin 15, type 1, M-cadherin (myotubule))
- cdh24a (cadherin 24, type 2a)
- cdhr5-rs (cadherin-related family member 5, related sequence)
- cdh12b (cadherin 12b)
- pkp3b (plakophilin 3b)
- pkp2 (plakophilin 2)
- cdh12a (cadherin 12a)
- cdhr5a (cadherin related family member 5a)
- cdhr5b (cadherin related family member 5b)
